Structure: cerebellum vermis lobule II
Species: Mus musculus
Database: Alliance of Genome Resources curated wild-type expression
Identifier: EMAPA:35226
Parent terms: is a cerebellum vermis lobule
Aspect: anatomical structure

Genes expressed here (8):
- Acp2 (acid phosphatase 2, lysosomal): (TS28, immunohistochemistry) PMID:23780826
- Aldoc (aldolase C, fructose-bisphosphate): (TS28, immunohistochemistry) PMID:23780826
- Calb1 (calbindin 1): (TS28, immunohistochemistry) PMID:38251865
- Cdkn1b (cyclin dependent kinase inhibitor 1B): (TS28, immunohistochemistry) PMID:25288019
- Cntn1 (contactin 1): (TS28, immunohistochemistry) PMID:25820347; (TS27, immunohistochemistry) PMID:25820347
- Fgf10 (fibroblast growth factor 10): (TS28, RNA in situ) PMID:19544582
- Fgf3 (fibroblast growth factor 3): (TS28, RNA in situ) PMID:19544582
- Pcdh10 (protocadherin 10): (TS28, knock-in reporter) PMID:28542916
